Therapeutic Target Database, patented-recorded target

Drugs by highest clinical status
Patented: US8546370, 102 (inhibitor); US8546370, 11 (inhibitor); US8546370, 17 (inhibitor)
Investigative: K00592a (inhibitor); aloisine (inhibitor)

Function: Regulates motility, adhesion and cytokine expression of mature T-cells, as well as thymocyte development. Contributes also to the development and activation of primary B-lymphocytes. When antigen presenting cells (APC) activate T-cell receptor (TCR), a serie of phosphorylations lead to the recruitment of ZAP70 to the doubly phosphorylated TCR component CD247/CD3Z through ITAM motif at the plasma membrane. This recruitment serves to localization to the stimulated TCR and to relieve its autoinhibited conformation. Release of ZAP70 active conformation is further stabilized by phosphorylation mediated by LCK. Subsequently, ZAP70 phosphorylates at least 2 essential adapter proteins: LAT and LCP2. In turn, a large number of signaling molecules are recruited and ultimately lead to lymphokine production, T-cell proliferation and differentiation. Furthermore, ZAP70 controls cytoskeleton modifications, adhesion and mobility of T-lymphocytes, thus ensuring correct delivery of effectors to the APC. ZAP70 is also required for TCR-CD247/CD3Z internalization and degradation through interaction with the E3 ubiquitin-protein ligase CBL and adapter proteins SLA and SLA2. Thus, ZAP70 regulates both T-cell activation switch on and switch off by modulating TCR expression at the T-cell surface. During thymocyte development, ZAP70 promotes survival and cell-cycle progression of developing thymocytes before positive selection (when cells are still CD4/CD8 double negative). Additionally, ZAP70-dependent signaling pathway may also contribute to primary B-cells formation and activation through B-cell receptor (BCR). Tyrosine kinase that plays an essential role in regulation of the adaptive immune response.
EC number: EC 2.7.10.2
Class: Kinase
Synonyms: Syk-related tyrosine kinase; SRK; 70 kDa zeta-chain associated protein
Gene: ZAP70
Target: Tyrosine-protein kinase ZAP-70 (ZAP-70)
